# PMC4501087-12967 2015 596 MOESM1 ESM.pdf-0-HOXD13 HOXD13

Organism: Homo sapiens
Source: Enrichr library Rummagene transcription factors
Set type: gene sets mined from supplementary tables of open-access papers
Resource: https://rummagene.com/

Genes (45):
- KDM6A (lysine demethylase 6A)
- LMO1 (LIM domain only 1)
- IL6ST (interleukin 6 cytokine family signal transducer)
- MAF (MAF bZIP transcription factor)
- KLK1 (kallikrein 1)
- KDR (kinase insert domain receptor)
- IL21R (interleukin 21 receptor)
- JUN (Jun proto-oncogene, AP-1 transcription factor subunit)
- KIF5B (kinesin family member 5B)
- IRF4 (interferon regulatory factor 4)
- IDH1 (isocitrate dehydrogenase (NADP(+)) 1)
- IL2 (interleukin 2)
- ITK (IL2 inducible T cell kinase)
- LMO2 (LIM domain only 2)
- AFF3 (ALF transcription elongation factor 3)
- KDM5C (lysine demethylase 5C)
- KCNJ5 (potassium inwardly rectifying channel subfamily J member 5)
- KLF4 (KLF transcription factor 4)
- LCP1 (lymphocyte cytosolic protein 1)
- JAK2 (Janus kinase 2)
- JAK1 (Janus kinase 1)
- LIFR (LIF receptor subunit alpha)
- KRAS (KRas proto-oncogene, GTPase)
- IDH2 (isocitrate dehydrogenase (NADP(+)) 2)
- JAK3 (Janus kinase 3)
- KTN1 (kinectin 1)
- LRIG3 (leucine rich repeats and immunoglobulin like domains 3)
- HSP90AA4P (heat shock protein 90 alpha family class A member 4, pseudogene)
- LASP1 (LIM and SH3 protein 1)
- HSP90AB3P (heat shock protein 90 alpha family class B member 3, pseudogene)
- IRF6 (interferon regulatory factor 6)
- LPP (LIM domain containing preferred translocation partner in lipoma)
- HRAS (HRas proto-oncogene, GTPase)
- IKZF1 (IKAROS family zinc finger 1)
- KIT (KIT proto-oncogene, receptor tyrosine kinase)
- LCK (LCK proto-oncogene, Src family tyrosine kinase)
- HSP90AA1 (heat shock protein 90 alpha family class A member 1)
- LHFPL6 (LHFPL tetraspan subfamily member 6)
- HSP90AB1 (heat shock protein 90 alpha family class B member 1)
- SMAD4 (SMAD family member 4)
- IL7R (interleukin 7 receptor)
- JAZF1 (JAZF zinc finger 1)
- LYL1 (LYL1 basic helix-loop-helix family member)
- KIAA1549 (KIAA1549)
- KDM5A (lysine demethylase 5A)

Study: PMC4501087
